response to auditory stimulus
Danio rerio, ZFIN single-gene phenotypes, by affected structure or process

Any process that results in a change in state or activity of a cell or an organism (in terms of movement, secretion, enzyme production, gene expression, etc.) as a result of an auditory stimulus.

Identifier: GO:0010996
Synonyms: response to sound; response to sound stimulus
Parent terms: is a response to mechanical stimulus
Child terms with annotated genes: auditory behavior (16)
Aspect: biological process

Genes whose perturbation gives this phenotype (20):
- adcy1b (adenylate cyclase 1b): (disrupted) WT + MO1-adcy1b ZDB-PUB-140404-14
- cacna2d3 (calcium channel, voltage dependent, alpha2/delta subunit 3): (increased magnitude) cacna2d3<p177/+>; cacna2d3<sa16189/+> ZDB-PUB-220715-8; (increased magnitude) cacna2d3<p177/+>; cacna2d3<sa16051/+> ZDB-PUB-220715-8; (increased magnitude) cacna2d3<sa16189/sa16189> ZDB-PUB-220715-8; 2 more
- chm (CHM Rab escort protein): (disrupted) WT + MO1-chm ZDB-PUB-040216-2; (disrupted) chm<ru848/ru848> ZDB-PUB-040216-2
- ctbp2a (C-terminal binding protein 2a): (decreased process quality) WT + MO1-ctbp2a ZDB-PUB-110316-35
- ctbp2l (C-terminal binding protein 2, like): (decreased process quality) WT + MO2-ctbp2l ZDB-PUB-110316-35
- dusp14 (dual specificity phosphatase 14): (decreased magnitude) AB + MO1-dusp14 ZDB-PUB-220412-8
- get1 (guided entry of tail-anchored proteins factor 1): (arrested) get1<hi1482Tg/hi1482Tg> ZDB-PUB-160728-13; (decreased occurrence) get1<hi1482Tg/hi1482Tg> ZDB-PUB-151125-15; (arrested) get1<hi1482Tg/hi1482Tg> ZDB-PUB-040708-1
- kcnma1a (potassium calcium-activated channel subfamily M alpha 1a): (process quality) WT + MO1-kcnma1a ZDB-PUB-140513-26
- kcnma1b (potassium calcium-activated channel subfamily M alpha 1b): (process quality) WT + MO1-kcnma1b ZDB-PUB-140513-26
- myo7aa (myosin VIIAa): (decreased occurrence) myo7aa<tc320b/tc320b> ZDB-PUB-201229-31
- ndrg2 (NDRG family member 2): (decreased magnitude) s356tTg + MO1-ndrg2 (AB) ZDB-PUB-230628-61; (decreased magnitude) s356tTg + CRISPR1-ndrg2 ZDB-PUB-230628-61
- nherf1a (NHERF family PDZ scaffold protein 1a): (decreased process quality) nherf1a<ze001/ze001>; s356tTg ZDB-PUB-190314-11
- nptx2a (neuronal pentraxin 2a): (process quality) nptx2a<biu6/biu6> ZDB-PUB-141204-10
- oxr1b (oxidation resistance 1b): (decreased process quality) TU + MO1-oxr1b ZDB-PUB-220922-15
- robo3 (roundabout, axon guidance receptor, homolog 3 (Drosophila)): (disrupted) robo3<tw204/tw204> ZDB-PUB-090616-24
- stx4 (syntaxin 4): (decreased process quality) AB/TU + MO1-stx4 ZDB-PUB-221115-8; (decreased process quality) AB/TU + MO2-stx4 ZDB-PUB-221115-8
- tomt (transmembrane O-methyltransferase): (arrested) tomt<tk256c/tk256c> ZDB-PUB-170524-6
- unm_p34thbd: (decreased duration) unm_p34thbd<p34thbd/p34thbd> ZDB-PUB-111114-20; (process quality) unm_p34thbd<p34thbd/p34thbd> ZDB-PUB-111114-20; (latency) unm_p34thbd<p34thbd/p34thbd> ZDB-PUB-111114-20
- usp48 (ubiquitin specific peptidase 48): (decreased process quality) AB + CRISPR1-usp48 ZDB-PUB-210602-5
- wars1 (tryptophanyl-tRNA synthetase 1): (disrupted) NHGRI-1 + CRISPR1-wars1 + CRISPR2-wars1 + CRISPR3-wars1 + CRISPR4-wars1 ZDB-PUB-220712-12

Further genes annotated to more specific terms (16):
- myrf (myelin regulatory factor)
- lrsp
- casr (calcium sensing receptor)
- prca
- celsr1a (cadherin EGF LAG seven-pass G-type receptor 1a)
- dcc (DCC netrin 1 receptor)
- ildr1b (immunoglobulin like domain containing receptor 1b)
- pks1 (polyketide synthase 1)
- bltn
- indc
- snoo
- ush2a (Usher syndrome 2A (autosomal recessive, mild))
- ap2s1 (adaptor related protein complex 2 subunit sigma 1)
- cog4 (component of oligomeric golgi complex 4)
- fash
- bias
